# Globoid cell leukodystrophy

Organism: Homo sapiens
Source: Enrichr library DisGeNET
Set type: genes associated with a disease
Resource: https://www.disgenet.org

Genes (15):
CASP3, CHIT1, COL4A1, EBP, FAS, GALC, GJA1, GLB1, PIEZO1, PLA2G1B, PLB1, PSAP, SNCA, TLR2, YWHAZ
